Term: gastric adenocarcinoma cell
Species: Homo sapiens
Database: TISSUES (Jensen lab), knowledge channel; confidence from 1 to 5
Description: A cell of any of a group of common stomach cancers, usually located in the antrum; it may present as a bulky mass with central ulceration invading the wall, a mass that narrows the antral lumen, a polypoid lesion, or a tumor that spreads superficially over the mucosal surface. It is common in Japan, Chile, Iceland, and Finland but the incidence is decreasing in North America and elsewhere. There may be links to certain dietary substances such as nitrosamines and benzpyrene.
Identifier: BTO:0000036
Parent terms: is a gastric cancer cell; is a adenocarcinoma cell
Aspect: BrendaTissueOBO

Genes annotated directly: confidence 4, UniProtKB-RC (26):
- ABHD2 (abhydrolase domain containing 2, acylglycerol lipase)
- CCN4 (cellular communication network factor 4)
- CD164 (CD164 molecule)
- CD274 (CD274 molecule)
- CTSB (cathepsin B)
- DUS2 (dihydrouridine synthase 2)
- EPHB2 (EPH receptor B2)
- GALNT2 (polypeptide N-acetylgalactosaminyltransferase 2)
- GALNT6 (polypeptide N-acetylgalactosaminyltransferase 6)
- GEMIN8 (gem nuclear organelle associated protein 8)
- GID8 (GID complex subunit 8 homolog)
- GLP1R (glucagon like peptide 1 receptor)
- HDHD5 (haloacid dehalogenase like hydrolase domain containing 5)
- HERC6 (HECT and RLD domain containing E3 ubiquitin protein ligase family member 6)
- LDHA (lactate dehydrogenase A)
- LGALS4 (galectin 4)
- LGALS9 (galectin 9)
- MARS1 (methionyl-tRNA synthetase 1)
- NENF (neudesin neurotrophic factor)
- OSER1 (oxidative stress responsive serine rich 1)
- PLXNB1 (plexin B1)
- PPA2 (inorganic pyrophosphatase 2)
- PPP2R3C (protein phosphatase 2 regulatory subunit B''gamma)
- RHBDL2 (rhomboid like 2)
- TCF7L2 (transcription factor 7 like 2)
- TFF1 (trefoil factor 1)
